Organism: Macaca mulatta
Source: Gene Ontology annotations
Aspect: molecular function
Evidence codes: IEA electronic annotation

Genes annotated directly (3):
- SLC1A3 (solute carrier family 1 member 3): enables, IEA
- GRIN1: enables, IEA
- GCLC (glutamate-cysteine ligase catalytic subunit): enables, IEA

GO term: glutamate binding
Binding to glutamate, the anion of 2-aminopentanedioic acid.
Identifier: GO:0016595
Synonyms: glutamic acid binding
Parent terms: is a amino acid binding; is a carboxylic acid binding
